Gene list: HT29
Species: Homo sapiens
Database: Harmonizome dataset CCLE Cell Line Gene CNV Profiles
Set type: cell line
Association: gene-cell line associations by copy number variation of gene across cell lines
Measurement: copy number variation by microarray

High copy number (388):
DZIP3, CCKBR, RFFL, RAD51L3-RFFL, LIG3, MAPT, GRID1, FAM135B, PTP4A3, MROH5, CHRAC1, LINC01300, GPR20, DENND3, C20orf96, AGO2, KCNK9, TRAPPC9, SLC45A4, TBC1D3B, COL22A1, LIMS1, FAM226B, FAM226A, PWRN1,
KIT, THSD4, EFR3A, OC90, HHLA1, AFF2, ZFAT-AS1, SLC46A3, HPYR1, CDH10, MTUS2-AS1, SLC7A1, GCC2, HNF1B, DDX11L10, MEDAG, TEX26-AS1, LINC00398, KCNQ3, MIR30B, MIR30D, POMP, GSX1, POLR1D, LNX2,
MIR4733, DPRXP4, ADAP2, RNF135, LOC286094, LINC00426, SOCS7, UBL3, TPTE2P1, AMER2, CCN4, NDRG1, SVIL, ST3GAL1, MTUS2, PABPC3, HSPH1, ZFAT, PAN3-AS1, PAN3, URAD, FLT1, MIR365B, MIR193A, MIR4725,
DNAAF11, ASAP1-IT1, LINC00544, LINC00297, KATNAL1, HMGB1, USPL1, CPAP, GPR179, MRPL45, LOC440434, MICU2, ZDHHC20, MRPL57, SAP18, SKA3, SHISA2, RNF6, CDK8, RNU6-78P, RXFP2, MIPEPP3, LINC00424, RNU6-67P, SUZ12,
FGF9, ATP12A, TMEM132E, ASAP1-IT2, MIR5194, UTP6, ZNF830, CCT6B, ARHGAP23, TMEM71, ASAP1, SLA, PHF20L1, CDX2, PDX1, BASP1P1, SGCG, SACS, GPR12, C1QTNF9, WASF3, MIR4724, SLC35G3, ALOX5AP, FNDC8,
RAD51D, NLE1, OMG, RAB11FIP4, EVI2B, TG, KHDRBS3, RNF17, EPOP, LINC00327, ARGFXP2, LATS2, FLT3, TMEM132E-DT, XPO4, ATP5F1EP2, RHOT1, PSMD11, SH3GL1P1, MTMR6, SPATA13-AS1, MIR2276, TPTE2P6, SPATA13, GTF3A,
MTIF3, SRCIN1, COPRS, NUP58, RASL11A, RPL21, SNORD102, SNORA27, MIR4499, EEF1AKMT1, SLFN5, SLFN12, SLFN13, UNC45B, EVI2A, CDK5R1, TNFRSF19, MAL2, MIR632, C1QTNF9B, PCOTH, MIPEP, ZNF207, TNFRSF11B, GJB6,
CYRIB, USP12, TEX26, SLFN11, ENPP2, AARD, RAD21-AS1, MIR3610, RAD21, PARP4, SLFN12L, SLFN14, SNORD7, PEX12, CCN3, IL17D, IFT88, YWHAEP7, LRRC37B, UTP23, MED30, C17orf75, RHBDL3, ADCY8, CRYL1,
GJA3, GJB2, SAMD12-AS1, SLC30A8, PTK2, C1QTNF7, DSCC1, TAF2, RNU6-52P, TUBA3C, LINC00442, EIF3H, B3GLCT, LINC00421, ANKRD26P3, PSPC1, SACK1A-AS1, TBC1D3H, CC2D2A, HAS2-AS1, HAS2, NF1, TRPS1, ZHX2, ATP8A2,
MPHOSPH8, COLEC10, EXOSC8, ALG5, GSDMC, CSNK1A1L, SUPT20H, DERL1, ZMYM2, SACK1A, MIR4663, C8orf76, TBC1D31, ANKRD20A9P, PGBDF, MMP28, GAS2L2, RASL10B, AP2B1, CCL23, LINC00536, SAMD12, EXT1, RFXAP, KLHL38,
MRM1, DHRS11, PIGW, MTBP, LYZL6, RDM1, TAF15, CCL5, CCL16, CCL14, CCL18, CCL15, CCL15-CCL14, CCNA1, CEP170, SERTM1, MAB21L1, CCL3, SMAD9, RNF139, ZNHIT3, TYW2, ANXA13, TPTE2, MYO19,
ZHX1, ZHX1-C8orf76, FER1L6-AS1, TBC1D3C, ATAD2, LINC00457, LASP1NB, NTAQ1, HEATR9, NBEA, SOHLH2, SPART-AS1, SPART, DCLK1, LINC00964, ZNF572, SQLE, CCL4, GP1BB, SEPTIN5, SEPT5-GP1BB, APOH, RTL10, FAM91A1, MIR4726,
MIR4734, MIR4727, SPMAP1, LASP1, SNORA21, RPL23, ZAR1L, TATDN1, MTSS1, NDUFB9, N4BP2L1, MICOS10P1, N4BP2L2-IT2, N4BP2L2, RFC3, MRPL13, ZMYM5, FBXO32, FBXO47, SNTB1, LHX1, ERVV-1, TBX1, GNB1L, MIR185,
TMEM65, MIR4761, ARVCF, CWF19L2, LINC00869, PCGF2, CWC25, MLLT6, CISD3, PIP4K2B, PSMB3, BRCA2, H2BC18, TXNRD2, DEPTOR, PDS5B, FER1L6, KL, RNU6-76P, TRIB1, STARD13-AS, LINC00423, TRMT2A, MIR3618, MIR1306,
DGCR8, TANGO2, GGNBP2, COL14A1, LOC284865, LINC00896, RANBP1, LOC388849, ZDHHC8, CCDC169, CCDC169-SOHLH2, NSMCE2, C17orf78, COMT, LINC00977, DUSP14, MIR1286, MIR2909, AATF, GNAQ, TADA2A, ACACA, UGT2B28, DGCR6L, MYO1D,
WASHC5, SYNRG, STARD13, RTN4R, LOC440461, DDX52, PSMD12, AMZ2, MIR634, AXIN2, HELZ, LINC00861, LINC00674

Low copy number (333):
OPN1LW, ANKMY1, FAM167A, OPN1MW, TEX28, OPN1MW2, SCARA3, PKP2, LOC100130964, IDO1, TCIM, ADAM18, GRIA1, LRP12, NLRP1, ADAM2, DKK4, POLB, VDAC3, AP3M2, CHRNA6, EIF4EBP1, THAP1, MIR4469, ADRB3,
GOT1L1, KAT6A, STAR, ASH2L, LSM1, BAG4, DDHD2, LETM2, PLPP5, ZNF703, PLPBP, LOC728024, ERLIN2, HTRA4, TM2D2, ADAM32, BRF2, ADGRA2, CLU, RNF122, DUSP26, MIR486-1, NKX6-3, GINS4, GOLGA7,
RNF170, SFRP1, RAB11FIP1, PLEKHA2, SMIM19, PPP2CB, TEX15, UBXN8, GSR, RBPMS-AS1, KCNU1, MIR4287, ESCO2, PBK, MIR3622B, MIR3622A, MIR3148, SARAF, ELP3, NSD3, LINC00589, MBOAT4, LEPROTL1, INTS9, EXTL3,
MIR4288, DUSP4, LOXL4, CCDC25, POU1F1, CHMP2B, MIR4795, POTEA, FNTA, HGSNAT, HOOK3, POMK, C3orf38, ZNF654, HTR1F, CGGBP1, IKBKB, FGF20, PNMA2, ZFPM2, CHRNA2, TRIM35, CHRNB3, TTI2, MAK16,
PNOC, ZNF395, FZD3, EPHX2, CNOT7, ZDHHC2, NAT2, FGL1, VPS37A, LOC100128993, SH2D4A, INTS10, LPL, LZTS1-AS1, LZTS1, ATP6V1B2, NRG1-IT3, PURG, RBPMS, SMIM18, LINC02209, DCTN6, ADAMDEC1, TACC1, NKX3-1,
STC1, NKX2-6, FBXO16, MIR383, VGLL3, NCKAP5, FAM86B2, NRG3, SLC20A2, PLAT, LOC286114, NEFL, NEFM, MIR5688, ENTPD4, TPTE2P3, FAM86B1, NAT1, PCM1, PDGFRL, SLC18A1, CADM2-AS2, KIF13B, ADAM7, POFUT3,
KLHL32, ASAH1, DPYS, LINC03042, PTK2B, ADRA1A, GNRH1, WRN, HMBOX1, USP17L3, USP17L8, R3HCC1, TNFRSF10A, TNFRSF10A-DT, PPP2R2A, XPO7, NPM2, FGF17, DOK2, SFTPC, POLR3D, REEP4, LGI3, MIR320A, PHYHIP,
PDLIM2, BIN3-IT1, C8orf58, SORBS3, PIWIL2, GFRA2, DEFB134, CFAP299, LOC286059, GTF2E2, FGFR1, NUGGC, C8orf48, MIR3926-1, MIR3926-2, LONRF1, DPYSL2, KCTD9, CDCA2, MIR548AE2, TDH, SLC35G5, LOC100507156, PPP1R3B, MIR4660,
CHMP7, TNFRSF10D, ERI1, BNIP3L, HR, NUDT18, DMTN, UNC5D, TNFRSF10B, RHOBTB2, LOC254896, MIR548I3, OR4F21, CLDN23, DOCK5, EBF2, LINC00208, MIR124-1, MIR597, MIR124-1HG, GPAT4, MSR1, ADAM9, MIR598, MIR1322,
EGR3, BMP1, FHIP2B, RMND5A, RNF103-CHMP3, DEFB135, NEIL2, DEFA5, FAM167A-AS1, SOX7, IDO2, DEFA3, PPP3CC, FAM86B3P, DEFB136, SLC39A14, MTMR9, C8orf74, MIR4659A, MIR4659B, LOC100287015, RBFOX1, GATA4, GS1-24F4.2, PRAG1,
MFHAS1, TNKS, TRMT9B, LOC157273, CTSB, DEFA4, AGPAT5, FAM66E, MTUS1, SLC7A2, DEFB1, LOC100506990, RPL23AP7, PEBP4, LOXL2, BIN3, DEFA6, FAM90A2P, PRSS55, STMN4, ROBO1, TACR1, CCAR2, PINX1, LOC100288637,
ANK1, SYN3, DGKH, XKR5, ZMAT4, ADAM28, SCARA5, DEFA10P, KBTBD11, TNFRSF10C, LOC286083, FDFT1, BLK, SESTD1, CSGALNACT1, FOXD4, TDRP, CLN8, MIR596, MTMR7, LCE3D, LOC349160, CHRM2, XKR6, ADAM5,
ADAM3A, DDT, FBXO25, DEFA1B, DEFA1, DEFT1P2, DEFT1P, TUSC3, ZNF596, PDE4DIP, LOC729732, LINC00937, ANGPT2, DLGAP2, RP1L1, MED26, ANAPC1, ARHGEF10, SOX9, OXR1, MACROD2-AS1, CDK17, RPL23AP53, DDTL, ZNG1A,
SHLD2P1, HLA-H, LINC00511, DLC1, MAGI1, GSTT2B, CAP2, MCPH1
